Curated Gene Ontology annotations of one organism
Evidence codes: EXP inferred from experiment; ISS sequence or structural similarity

glycerol metabolic process (biological process, GO:0006071)
- glpK (Glycerol kinase): involved in, ISS

beta-galactosidase activity (molecular function, GO:0004565)
- bgaT (Beta-galactosidase BgaT): enables, EXP PMID:10741834

glycerol kinase activity (molecular function, GO:0004370)
- glpK: enables, ISS

Organism: Thermus brockianus
